# skeletal system morphogenesis

Organism: Homo sapiens
Source: Harmonizome dataset GO Biological Process Annotations 2015
Set type: biological process

The process in which the anatomical structures of the skeleton are generated and organized. (Gene Ontology, GO_0048705)

Genes (107):
HOXD3, HOXA6, SIX1, RUNX2, PDGFRB, SHOX2, WDR48, SOX11, GLI3, TFAP2A, MMP14, IDUA, HOXB1, MEGF8, WNT9B, HOXC8, HOXB7, NKX3-2, MEN1, GRHL2, AXIN1, HOXB6, TCF15, SATB2, TBX15,
HYAL2, PRKRA, HOXD9, FGFR2, EYA1, ZFAND5, MMP16, SGPL1, ACVR2B, GNAS, WNT9A, GSC, HOXB2, HOXB8, PDGFRA, COL11A1, HHIP, HOXD11, ANKRD11, OSR2, HSPG2, HOXD10, TGFBR1, TWIST1, NODAL,
HOXC9, COL2A1, BMP4, TWIST2, DSCAML1, TBX1, SMAD2, DLG1, HOXB3, CSRNP1, ALX3, WDR19, NOG, RAB33B, ZEB1, EIF4A3, PRRX1, FGFR1, ALX1, SMAD3, ALX4, HOXA3, SETD2, HOXB4, PLEKHA1,
PCGF2, ARID5B, HOXA5, HOXC11, SIX4, IRX5, HOXA7, PSEN1, P2RX7, PRRX2, MYF5, HOXD8, OSR1, MYCN, HYAL1, ASXL2, SIX2, DLX2, FLVCR1, FUZ, CTNNB1, TGFBR2, BMP7, MDFI, HOXA4,
IFT140, TBX4, WWOX, HOXB5, TIPARP, HOXA11, GAS1

Link: http://amigo.geneontology.org/amigo/term/GO:0048705
